Organism: Homo sapiens
Source: Enrichr library Rummagene kinases
Set type: gene sets mined from supplementary tables of open-access papers
Resource: https://rummagene.com/

Genes (179):
AASS, ABCC6, ACO1, ACOT7, ACYP2, ADH5, ADRB2, AFMID, AKR1B1, AKT2, AKT3, ALDH6A1, ALDH9A1, AMT, AMY1A, AMY1B, AMY1C, AMY2A, AMY2B, ARPC1B, ARPC4, ATP1A4, ATP5PD, ATP5PO, B3GNT6,
B4GALT3, BAX, BRCA1, BTK, CACNA1A, CADM3, CASP3, CCL8, CCR9, CD14, CGA, COL4A4, COX5B, CRB3, CREB3, CSGALNACT1, CYP2A13, CYP2A6, CYP2A7, CYP2C18, CYP2C19, CYP2C9, DGKH, DPYD, EDNRA,
F11R, FBXO43, FCGR3A, FCGR3B, FLT3, FZD7, FZD9, GAD1, GALK2, GANAB, GOT1, GRB2, GRIN2D, GSTO1, GYPA, GYPB, GYPE, HEMK1, HEXA, HIBCH, HIF1A, HK3, HLA-DMA, HLA-DMB, HSD17B1,
ID4, IFNA1, IFNA10, IFNA13, IFNA14, IFNA16, IFNA17, IFNA2, IFNA21, IFNA4, IFNA5, IFNA6, IFNA7, IFNA8, IL2, IMPA2, INS, IRAK4, ITGA3, ITGA7, JAK2, KHK, KLKB1, LAPTM5, LMNA,
MAP2K1, MAP2K2, MAPK10, MAPK14, MAPK3, MAPK9, MAT2B, MCM4, ME1, MEFV, METTL2A, METTL2B, MGST2, MMP1, MPV17L, MRE11, MYH1, NAA11, NANP, NCF4, NDST2, NFAT5, NMNAT3, NOS3, P4HA1,
PARN, PDE11A, PDGFRB, PIGL, PIK3R4, PLA2G10, PLA2G12B, PLA2G1B, PLA2G5, PLXNA2, POLA2, POLB, POLD3, POLR1A, PRKCG, PSME4, PTK2, RAB5A, RAC2, RB1, RBPJ, RET, ROCK1, RPA2, RPL38,
RPS6KA2, RXRA, RXRG, SEC22B, SGMS1, SHH, SMAP2, SPCS2, TAF9, TAS2R3, THRB, TPM1, TUBB4A, TXNL4A, UGT1A10, UGT1A7, UGT1A8, UGT1A9, UGT2B10, UGT2B11, UGT2B15, UGT2B17, UGT2B28, UGT2B4, UGT2B7,
VAV1, VAV2, VTN, WNT11

Gene set: PMC10119310-41598 2023 33059 MOESM4 ESM.xlsx-KEGG-geneset-AKT2 AKT2
Study: PMC10119310
